# regulation of respiratory burst

Organism: Sus scrofa
Source: Gene Ontology annotations
Aspect: biological process
Evidence codes: IEA electronic annotation

Any process that modulates the rate frequency or extent of a phase of elevated metabolic activity, during which oxygen consumption increases; this leads to the production, by an NADH dependent system, of hydrogen peroxide (H2O2), superoxide anions and hydroxyl radicals.

Genes annotated directly (1):
- NOXA1 (NADPH oxidase activator 1): involved in, IEA

Further genes annotated to more specific terms (5):
CAMK1D, CLEC7A, INS, JCHAIN, LBP

Identifier: GO:0060263
Parent terms: is a regulation of metabolic process
Regulates: regulates respiratory burst
Child terms with annotated genes: regulation of respiratory burst involved in inflammatory response (2); positive regulation of respiratory burst (5); negative regulation of respiratory burst (1)
